Organism: Rattus norvegicus
Source: Gene Ontology annotations
Aspect: biological process
Evidence codes: IEA electronic annotation; IEP expression pattern; ISO sequence orthology

Genes annotated directly (4):
- Wnt10b (Wnt family member 10B): acts upstream of or within, ISO
- Acvr1 (activin A receptor type 1): involved in, IEP PMID:12968668
- Tcf7l2 (transcription factor 7 like 2): acts upstream of or within, ISO
- Megf10 (multiple EGF-like domains 10): involved in, IEA; ISO

Further genes annotated to more specific terms (27):
Dll1 Wnt3a Actn3 Bcl2 Ctnnb1 Mef2c Rps6kb1 Cdon Shh Myf5 Myf6 Mir214 Shox2 Mtm1 Hmgcr Lmod3 Twist1 Nras Ybx3 Igf2 Myod1 Tsc22d3 Tgfb1 Myog Adrb2
Usp19 Prkaa1

GO term: regulation of skeletal muscle tissue development
Any process that modulates the frequency, rate or extent of skeletal muscle tissue development.
Identifier: GO:0048641
Parent terms: is a regulation of striated muscle tissue development
Regulates: regulates skeletal muscle tissue development
Child terms with annotated genes: negative regulation of skeletal muscle tissue development (6); positive regulation of skeletal muscle tissue development (21)
